Organism: Homo sapiens
Source: Harmonizome dataset HMDB Metabolites of Enzymes
Set type: metabolite
Association: protein-metabolite associations by manual literature curation
Measurement: association by literature curation

Genes (34):
- DGAT1 (diacylglycerol O-acyltransferase 1)
- CEL (carboxyl ester lipase)
- APOA1 (apolipoprotein A1)
- MOGAT3 (monoacylglycerol O-acyltransferase 3)
- LIPG (lipase G, endothelial type)
- CD36 (CD36 molecule (CD36 blood group))
- APOC3 (apolipoprotein C3)
- MTTP (microsomal triglyceride transfer protein)
- MOGAT1 (monoacylglycerol O-acyltransferase 1)
- SLC27A1 (solute carrier family 27 member 1)
- APOA4 (apolipoprotein A4)
- LIPC (lipase C, hepatic type)
- PLB1 (phospholipase B1)
- CES1 (carboxylesterase 1)
- CPT1B (carnitine palmitoyltransferase 1B)
- DGAT2 (diacylglycerol O-acyltransferase 2)
- LIPF (lipase F, gastric type)
- P4HB (prolyl 4-hydroxylase subunit beta)
- PNPLA3 (patatin like domain 3, 1-acylglycerol-3-phosphate O-acyltransferase)
- CETP (cholesteryl ester transfer protein)
- LIPA (lipase A, lysosomal acid type)
- PNPLA4 (patatin like domain 4, phospholipase and triacylglycerol lipase)
- CPT1A (carnitine palmitoyltransferase 1A)
- PNLIP (pancreatic lipase)
- PNLIPRP1 (pancreatic lipase related protein 1)
- LPL (lipoprotein lipase)
- CPT2 (carnitine palmitoyltransferase 2)
- PNLIPRP2 (pancreatic lipase related protein 2 (gene/pseudogene))
- MGLL (monoglyceride lipase)
- MOGAT2 (monoacylglycerol O-acyltransferase 2)
- LIPE (lipase E, hormone sensitive type)
- APOA5 (apolipoprotein A5)
- APOE (apolipoprotein E)
- APOB (apolipoprotein B)

Gene list: TG(22:5(7Z,10Z,13Z,16Z,19Z)/24:1(15Z)/22:6(4Z,7Z,10Z,13Z,16Z,19Z))
Link: http://www.hmdb.ca/metabolites/HMDB55847
